Gene set: GOBP_REGULATION_OF_MEMBRANE_PROTEIN_ECTODOMAIN_PROTEOLYSIS
Species: Homo sapiens
Database: MSigDB 2026.2.Hs, GO biological process
Description: regulation of membrane protein ectodomain proteolysis
Exact source: GO:0051043

Members (25):
ADAM8 ADAM9 ADRA2A APOE APP FURIN IFNG IL10 IL1B NRDC PACSIN3 PTPN3 ROCK1 SH3D19 SNX33 SNX9 TIMP1 TIMP2 TIMP3 TIMP4 TNF TNFRSF1B TSPAN15 TSPAN17 TSPAN5
